Organism: Homo sapiens
Source: DSigDB
Evidence: PubChem bioassay activity

Targets (6):
- AR (androgen receptor): Ratio Potency (uM) 54.7864 uM
- ESR1 (estrogen receptor 1): Potency 21.8109 uM; Ratio Potency (uM) 54.82 uM
- NR1H4 (nuclear receptor subfamily 1 group H member 4): Ratio Potency (uM) 50.7387 uM
- NR3C1 (nuclear receptor subfamily 3 group C member 1): Ratio Potency (uM) 52.7238 uM
- PPARD (peroxisome proliferator activated receptor delta): Ratio Potency (uM) 45.2209 uM
- VDR (vitamin D receptor): Ratio Potency (uM) 46.9901 uM

Compound: Crystal violet lactone
